NRAV (negative regulator of antiviral response)
Homo sapiens, LncTarD

Positively regulated targets (1):
- RAB5C (RAB5C, member RAS oncogene family): Lower respiratory tract disease, ceRNA(miR-509-3p), cell proliferation(+);vesicle transport(+); PMID 32102886
